Organism: Saccharomyces cerevisiae S288C
Source: Gene Ontology annotations
Aspect: molecular function
Evidence codes: IBA biological aspect of ancestor; IDA direct assay; IEA electronic annotation; IMP mutant phenotype; RCA reviewed computational analysis

Genes annotated directly (1):
- CYS4: enables, IMP PMID:10509018; IDA PMID:10766767; IDA PMID:11948191; IDA PMID:19264153; 7 more

GO term: cystathionine beta-synthase activity
Catalysis of the reaction: L-serine + L-homocysteine = cystathionine + H2O.
Identifier: GO:0004122
Parent terms: is a hydro-lyase activity
